Organism: Homo sapiens
Source: miEAA, miRTarBase mature

microRNAs (1):
hsa-miR-484

microRNA set: ADRA1A
